Gene list: TG(18:0/18:0/20:2n6)
Species: Homo sapiens
Database: Harmonizome dataset HMDB Metabolites of Enzymes
Link: http://www.hmdb.ca/metabolites/HMDB44763
Set type: metabolite
Association: protein-metabolite associations by manual literature curation
Measurement: association by literature curation

Genes (34):
- CPT2 (carnitine palmitoyltransferase 2)
- MGLL (monoglyceride lipase)
- P4HB (prolyl 4-hydroxylase subunit beta)
- CPT1A (carnitine palmitoyltransferase 1A)
- LIPE (lipase E, hormone sensitive type)
- DGAT1 (diacylglycerol O-acyltransferase 1)
- PNLIPRP2 (pancreatic lipase related protein 2 (gene/pseudogene))
- CETP (cholesteryl ester transfer protein)
- LIPC (lipase C, hepatic type)
- MOGAT3 (monoacylglycerol O-acyltransferase 3)
- MOGAT1 (monoacylglycerol O-acyltransferase 1)
- PLB1 (phospholipase B1)
- LIPA (lipase A, lysosomal acid type)
- APOE (apolipoprotein E)
- APOA5 (apolipoprotein A5)
- APOB (apolipoprotein B)
- LPL (lipoprotein lipase)
- MOGAT2 (monoacylglycerol O-acyltransferase 2)
- PNPLA4 (patatin like domain 4, phospholipase and triacylglycerol lipase)
- APOC3 (apolipoprotein C3)
- CD36 (CD36 molecule (CD36 blood group))
- MTTP (microsomal triglyceride transfer protein)
- SLC27A1 (solute carrier family 27 member 1)
- APOA1 (apolipoprotein A1)
- CPT1B (carnitine palmitoyltransferase 1B)
- DGAT2 (diacylglycerol O-acyltransferase 2)
- PNLIPRP1 (pancreatic lipase related protein 1)
- PNPLA3 (patatin like domain 3, 1-acylglycerol-3-phosphate O-acyltransferase)
- APOA4 (apolipoprotein A4)
- LIPG (lipase G, endothelial type)
- PNLIP (pancreatic lipase)
- CES1 (carboxylesterase 1)
- LIPF (lipase F, gastric type)
- CEL (carboxyl ester lipase)
